Organism: Homo sapiens
Source: Harmonizome dataset TargetScan Predicted Conserved microRNA Targets
Set type: microRNA
Association: target gene-microRNA associations predicted using conserved miRNA seed sequences
Measurement: association by computational motif search

Genes (560):
TLN2, RP2, PLCL1, DACH1, EPDR1, GRIP2, AKAP12, PTF1A, FOXK1, SIMC1, BHLHE40, RHOA, XPC, PRDM12, GARIN1B, ZMIZ1, TMEM145, AHR, POLH, IFNA1, CYB5R4, N4BP2L2, KLF4, LINC02860, PPP2R5C,
FKBP1A, ESCO1, ZCCHC3, CSRNP2, FRMPD4, F2R, TXLNG, ARID2, CACNA1C, RNF149, SKI, ALG13, TCFL5, DPP10, GLB1L3, RBFOX1, CHGA, PPFIA2, TMED10, CEP44, TAF4, FGF21, FCHSD1, CEP20, DIP2B,
FZD1, EIF2AK4, ACVR2B, WASF3, LYST, ZNF821, NCOA2, GATA4, CAV1, STYK1, G3BP2, NYAP2, CRHR1, TNF, SIX3, HAUS6, BAZ2B, OTUD5, LHFPL3, ADAMTS3, ZNRF3, SLU7, CNOT11, FBXW2, IRF2,
SHMT2, APLN, LNX1, MYOM1, DNAJC21, KIF21A, PIWIL1, PLEKHA3, OTUD3, SYNPO2, RGS7, TNFRSF11B, ABCB5, MRPL33, PLPPR1, CASD1, KAT6A, CSF3, AKAP13, FBXO25, IER3IP1, SLC2A12, LMO3, SP3, VIRMA,
ARHGAP20, USP31, ZNF566, SERTAD4, RSBN1, CPSF6, ESRP2, C5orf15, SPACA1, SLC2A14, KTN1, STAT3, CMTM6, ZBTB4, BCL11A, FREM2, TMOD2, TSGA10, TGFBR3, IL6ST, PTPRN2, SERBP1, FOXF1, PELI1, AMPD3,
RGS19, PXYLP1, USP10, LSM14A, GGA3, KMT2C, FBXO36, TRAPPC13, NRXN1, ST18, DBI, TSNAX, PLEKHA1, FGF23, MGAT2, KLF9, EBF3, MTFR1, SMCO1, LGR4, THAP12, OTX1, NEURL1B, TOX3, AIP,
CSMD2, CDC14B, TEAD1, CYBRD1, CLDN1, HNRNPU, CD109, AFF3, FAABTP, CTSV, ZFPM2, CCNE2, HMGN5, SPTSSB, CACUL1, ZC2HC1A, MAFF, RUFY2, PREP, CBX7, COL1A1, AHDC1, ATP2B3, RBP4, IQCK,
NFXL1, MFHAS1, CLDN23, POU2F3, THOC2, CCDC82, VAPA, SYP, TM9SF3, MBD5, UBR5, DIRAS2, CDK13, ATP2B1, IGSF11, HNRNPK, KRAS, GNG2, TMEM35A, MOB1B, RALGAPB, MMRN1, CCL2, TESC, USP6,
SUN2, NUDT13, NFE2L1, WNT4, PATL1, USP25, DMXL1, ALDH1A3, GSE1, EVI5, CDIN1, ARFGEF3, BDNF, TMEM263, SF3A3, GAREM1, NEDD9, BRWD3, ARHGAP42, LRRTM3, MOSPD1, OCLN, FOXP2, OSTM1, PHF8,
CNTD1, SOX8, NUDT3, COPS2, IFT70A, RPS10-NUDT3, CHST1, HIPK1, SOX9, OGN, SDK1, HOXA1, TFAP2B, SOX10, FKTN, PLAGL1, CDK19, G3BP1, ATP1A2, CNOT7, WEE2, CCNT2, FOXD3, CXCL5, CELF4,
ZMAT3, BTAF1, PCNX1, NUDT12, PTEN, SIPA1L2, ASH1L, CAPRIN1, UCHL5, ZNF474, LIN28B, PLPPR5, TMEM167A, SPTY2D1, GSPT1, GPR137C, SMAD4, IFT81, SETD5, AP1S2, TBC1D8B, SDC2, RANBP10, EPS8, RAB21,
IPO7, ATP6V0D2, USP37, WSB1, CD44, MRE11, NUP58, DAZ3, RPL15, DAZ2, DAZ1, DAZ4, CDC40, DCP1A, KPNA1, ALKAL1, ZNF518A, STC2, FOXJ3, NXPE3, FIGNL2, ZDHHC15, HNRNPA3, PGRMC1, TARS3,
SHOX2, SCRT2, RLIM, ZCCHC8, SORBS1, PIGX, MACF1, SUMF1, KDM5B, HMGCS1, C6orf132, FADS1, RPS6KA3, CLSPN, HOXA3, PSMA5, SLC36A3, APC, SCN7A, SAMD4A, TFAP2A, CCN2, BAMBI, SH2B1, TIA1,
ANK3, SWAP70, KY, ARMCX3, ATP6V1G1, MED15, FSD1L, ADAMTS6, BCL6B, PCDH19, SPTBN1, METTL8, SP4, RAD1, RAB14, BMPR2, KAT6B, COMMD3-BMI1, SRSF1, STAG3L4, BMI1, DNAJC11, KDSR, JCAD, PDCD6IP,
FAM120C, MED21, DAB2IP, RBMS3, VCPIP1, TCEA1, NRP2, UBR4, TLR7, HAUS3, BMPER, BAZ2A, CDC27, PLCB1, ATRNL1, UNKL, ACER3, FEM1C, ETS2, UNC5D, TANC1, MYOD1, S1PR1, CCDC6, ARHGAP39,
PCMTD1, TSHZ3, PPTC7, KPNA6, MYCBP, JADE1, PRTG, SF1, CUL3, SOWAHA, TMTC1, EPN2, KDM7A, CCDC125, NLN, MAP7D3, CLDN11, CDK6, RAB11FIP2, CCNL2, ERI1, PRKCE, ADIPOQ, CALCRL, WWC1,
CPLX1, ZNF148, SH2B3, ZBTB40, TENM1, MAFK, GPR180, MAPK6, RWDD4, KCTD15, ULK2, STAG2, GABRA1, USP14, TMEM181, LIX1, TET3, CTDSPL2, CD86, FAM120A, MAP9, TAOK2, SLC5A3, C1orf52, DNAJB9,
ZNF592, NEGR1, ANO6, RASGRP4, TSPYL1, SFT2D3, HIC2, ZYG11B, ROBO2, ZBTB7A, LYRM7, SNX29, SPOCK2, ELK4, CUX1, MEF2A, MICU3, PLAG1, TMEM106A, TGFBR1, ZNF654, EBF1, CAMK2B, WNT5A, SBNO1,
FXR2, AMER1, MINAR1, RASAL2, GABRA4, KPNA4, KLHL3, RORA, PHC3, ITGB8, ELAVL1, SLC7A11, THAP2, E2F3, HMGCLL1, GOSR2, DCX, BCL2, GPR85, MTF1, IPMK, USP46, RNF138, NR5A1, QKI,
FBXO33, RBMS1, FAM216B, PDPK1, TULP4, PRKAA2, TMEM26, TP53INP1, C1orf198, VANGL1, HDAC4, SGCD, PTGR3, SMAD2, NKX3-1, TNRC6B, IGFBP5, TMEM106B, CREBRF, LCOR, PIP4K2B, KLHDC10, TMED5, ZBTB38, FGF5,
TNPO1, MTDH, IGF2BP1, PHF14, AKAP5, PDK3, ANTXR2, PTPN14, TOMM20, LPP, ELL2, GPR26, GPR155, MOB3B, SOCS7, CGNL1, MED1, SFXN5, SOX11, SLC24A2, APBB2, CBX5, RBM12, CLCN4, SNX1,
AAK1, CREB5, ZFAND5, ARRB1, ATP2B2, TMEM242, KMT2D, TSHZ2, NFIB, RAB3B, KCNJ10, IGF1, PAG1, ENAH, SCAMP1, FOXP1, IGF1R, PTPN3, MMS22L, EEF2K, SNX27, DCC, REPS2, SLC30A8, NFIA,
BNC2, STAM2, BBX, PI15, FMNL3, CREB1, POU2F1, RFT1, CALU, EXPH5

Gene set: hsa-miR-577
microRNA 577. microRNAs (miRNAs) are short (20-24 nt) non-coding RNAs that are involved in post-transcriptional regulation of gene expression in multicellular organisms by affecting both the stability and translation of mRNAs. miRNAs are transcribed by RNA polymerase II as part of capped and polyadenylated primary transcripts (pri-miRNAs) that can be either protein-coding or non-coding. The primary transcript is cleaved by the Drosha ribonuclease III enzyme to produce an approximately 70-nt stem-loop precursor miRNA (pre-miRNA), which is further cleaved by the cytoplasmic Dicer ribonuclease to generate the mature miRNA and antisense miRNA star (miRNA*) products. The mature miRNA is incorporated into a RNA-induced silencing complex (RISC), which recognizes target mRNAs through imperfect base pairing with the miRNA and most commonly results in translational inhibition or destabilization of the target mRNA. The RefSeq represents the predicted microRNA stem-loop. [provided by RefSeq, Sep 2009] (NCBI Entrez Gene Database, 693162)
Link: http://www.targetscan.org/cgi-bin/targetscan/vert_70/targetscan.cgi?mirg=hsa-miR-577
